Organism: Candida dubliniensis CD36
Source: Gene Ontology annotations
Aspect: cellular component
Evidence codes: IEA electronic annotation

Genes annotated directly: located in, IEA (7):
MOB2, CD36_06270, CD36_73140, PIN3, TSC11, CDC42, SAC1

Further genes annotated to more specific terms (74):
- ACT1 (actin)
- ARC15 (Arc15p)
- ARC18 (Arc18p)
- ARE2 (sterol acyltransferase)
- ARP2 (actin-related protein 2)
- ARP3 (actin-related protein 3)
- BEM1 (phosphatidylinositol-3-phosphate-binding protein)
- BMH1 (14-3-3 family protein)
- BNI1 (formin)
- CAS4 (Cas4p)
- CBK1 (serine/threonine protein kinase)
- CD36_03960 (nucleoporin)
- CD36_10560 (microtubule-binding protein)
- CD36_12670 (SNAP receptor)
- CD36_16250 (epsin)
- CD36_21070 (uncharacterized protein)
- CD36_22340 (uncharacterized protein)
- CD36_32810 (uncharacterized protein)
- CD36_41840 (F-actin-capping protein subunit beta)
- CD36_60210 (ubiquitin-conjugating protein)
- CD36_87380 (uncharacterized protein)
- CD36_87640 (uncharacterized protein)
- CDC10 (septin)
- CDC12 (septin)
- CDC14 (phosphoprotein phosphatase)
- CDC24 (Rho family guanine nucleotide exchange factor)
- CDC3 (septin)
- CHC1 (clathrin heavy chain)
- CHO2 (phosphatidylethanolamine N-methyltransferase)
- CLC1 (Clc1p)
- CNA1
- COF1 (cofilin)
- CRN1 (Crn1p)
- CST20 (mitogen-activated protein kinase kinase kinase kinase)
- DBF2 (serine/threonine-protein kinase)
- DNM1 (dynamin-related GTPase)
- ERG11 (sterol 14-demethylase)
- GIN4 (protein kinase)
- GLC7 (type 1 serine/threonine-protein phosphatase catalytic subunit)
- GSC1 (1,3-beta-glucan synthase)
- HOF1 (formin-binding protein)
- HST6 (ATP-binding cassette alpha-factor transporter)
- IQG1 (Iqg1p)
- KAR2 (Hsp70 family ATPase)
- KAR3 (Kar3p)
- KIN2 (serine/threonine protein kinase)
- KIP2 (Kip2p)
- LRG1 (Lrg1p)
- LRO1 (phospholipid:diacylglycerol acyltransferase)
- LSP1 (lipid-binding protein)
- MLC1 (Mlc1p)
- MOB1 (Mob1p)
- MYO1 (myosin 1)
- MYO2 (myosin 2)
- MYO5 (myosin 5)
- OLE1 (stearoyl-CoA 9-desaturase)
- PFY1 (profilin)
- RAS1 (Ras family GTPase)
- RGA2 (Rga2p)
- RGD1 (Rgd1p)
- RHO1 (Rho family GTPase)
- ROM2 (Rho family guanine nucleotide exchange factor)
- RVS161 (amphiphysin-like protein)
- RVS167 (amphiphysin)
- SAC6 (fimbrin)
- SAC7 (Sac7p)
- SEC2 (guanine nucleotide exchange factor)
- SEC6 (SNARE-binding exocyst subunit)
- SEC8 (exocyst subunit)
- SLA2 (Sla2p)
- SLM2 (phosphatidylinositol 4,5-bisphosphate-binding protein)
- TPD3 (protein phosphatase 2A structural subunit)
- TPM2 (tropomyosin)
- YPT31 (Rab family GTPase)

GO term: cell cortex
The region of a cell that lies just beneath the plasma membrane and often, but not always, contains a network of actin filaments and associated proteins.
Identifier: GO:0005938
Parent terms: is a cytoplasm; part of cell periphery
Child terms with annotated genes: septin ring (3); cortical cytoskeleton (37); septin complex (3); cleavage apparatus septin structure (3); cortical endoplasmic reticulum (8); endocytic patch (11); cortical dynamic polarity patch (9); cell cortex region (47)
